aspiration pneumonia
Danio rerio, Alliance of Genome Resources disease annotations

A bacterial pneumonia which is an acute pulmonary inflammatory response that develops after the inhalation of colonized oropharyngeal material containing bacteria. It is seen in individuals with dysphagia and gastric dysmotility. The disease has symptom tachypnea and has symptom cough.

Identifier: DOID:0050152
Synonyms: acid aspiration syndrome; aspiration pneumonias; gastric acid aspiration syndrome
Parent terms: is a bacterial pneumonia
Evidence codes: IEA electronic annotation

Associated genes (3):
- ace (angiotensin I converting enzyme (peptidyl-dipeptidase A) 1): implicated via orthology, IEA based on ACE (Hsa)
- tnfa (tumor necrosis factor a (TNF superfamily, member 2)): marker via orthology, IEA based on Tnf (Rno)
- edn1 (endothelin 1): marker via orthology, IEA based on Edn1 (Rno)
